# Neratinib

Organism: Homo sapiens
Source: Enrichr library MAGMA Drugs and Diseases
Set type: genes mapped to variants associated with a trait
Resource: https://github.com/nybell/drugsets/tree/main/DATA/GENESETS

Genes (11):
- YES1 (YES proto-oncogene 1, Src family tyrosine kinase)
- ESR2 (estrogen receptor 2)
- ESR1 (estrogen receptor 1)
- BRAF (B-Raf proto-oncogene, serine/threonine kinase)
- ERBB2 (erb-b2 receptor tyrosine kinase 2)
- KDR (kinase insert domain receptor)
- PIK3CA (phosphatidylinositol-4,5-bisphosphate 3-kinase catalytic subunit alpha)
- EGFR (epidermal growth factor receptor)
- PGR (progesterone receptor)
- HERC2 (HECT and RLD domain containing E3 ubiquitin protein ligase 2)
- KRAS (KRas proto-oncogene, GTPase)
